Drug targets in DrugBank (Homo sapiens), drug, status and target genes

Allopurinol (approved): XDH
Dioxo(sulfanyl)molybdenum (experimental): XDH
Febuxostat (approved): XDH
Niraxostat (experimental): XDH
Oxypurinol (status not stated): XDH
Topiroxostat (experimental): XDH
1-[3,3-Dimethyl-2-(2-Methylamino-Propionylamino)-Butyryl]-Pyrrolidine-2-Carboxylic Acid(1,2,3,4-Tetrahydro-Naphthalen-1-Yl)-Amide (experimental): XIAP
AEG35156 (status not stated): XIAP
APG-1387 (status not stated): XIAP, BIRC7, NAIP, BIRC5, BIRC2, BIRC3
Birinapant (status not stated): XIAP, BIRC2
GDC-0152 (status not stated): XIAP
LCL-161 (status not stated): XIAP, BIRC7, NAIP, BIRC5, BIRC2, BIRC3
N-METHYLALANYL-3-METHYLVALYL-4-PHENOXY-N-(1,2,3,4-TETRAHYDRONAPHTHALEN-1-YL)PROLINAMIDE (experimental): XIAP
SM-337 (status not stated): XIAP
Terpinen-4-ol (status not stated): XIAP, NFKB2, ALPI, ACHE, BCL2
Tolinapant (status not stated): XIAP
Xevinapant (status not stated): XIAP, BIRC7, NAIP, BIRC5, BIRC2, BIRC3
Eltanexor (status not stated): XPO1
Selinexor (approved): XPO1
S-(Dimethylarsenic)Cysteine (experimental): XRCC4, COPG1, NOS3, TLR2
4-(2,2,2-TRIFLUOROETHYL)-L-PHENYLALANINE (experimental): YARS1
N6-ISOPENTENYL-ADENOSINE-5'-MONOPHOSPHATE (experimental): YARS1
Tyrosinal (experimental): YARS1
p-Benzoyl-L-phenylalanine (experimental): YARS1, PTPN1
Fusicoccin (experimental): YWHAE
3-Cyclohexyl-L-alanine (experimental): ZFY, CACNA2D1
Picolinic acid (status not stated): ZFY, UBR4
